# regulation of nodal signaling pathway

Organism: Homo sapiens
Source: miEAA, miRPathDB GO Biological process mature

microRNAs (1):
- hsa-miR-4313
